Tupinambis teguixin: curated Gene Ontology annotations
Source: UniProt-GOA
Evidence codes: ISS sequence or structural similarity

cytoplasm (cellular component, GO:0005737)
- CRYAA (Alpha-crystallin A chain): located in, ISS

nucleus (cellular component, GO:0005634)
- CRYAA: located in, ISS
